ossification involved in bone maturation
Sus scrofa, Gene Ontology annotations

The formation of bone or of a bony substance, or the conversion of fibrous tissue or of cartilage into bone, involved in the progression of the skeleton from its formation to its mature state.

Identifier: GO:0043931
Synonyms: ossification involved in skeletal development
Parent terms: is a ossification; part of bone maturation
Child terms with annotated genes: bone mineralization involved in bone maturation (3)
Aspect: biological process
Evidence codes: IEA electronic annotation; ISS sequence or structural similarity

Genes annotated directly (2):
- RHOA (ras homolog family member A): involved in, ISS; IEA
- RYR1 (ryanodine receptor 1): involved in, IEA; ISS

Genes annotated directly: involved in, IEA (4):
- PLXNB1 (plexin B1)
- SEMA4D (semaphorin 4D)
- ADAMTS12 (ADAM metallopeptidase with thrombospondin type 1 motif 12)
- ADAMTS7 (ADAM metallopeptidase with thrombospondin type 1 motif 7)

Further genes annotated to more specific terms (3):
- CCDC154 (coiled-coil domain containing 154)
- PHOSPHO1 (phosphoethanolamine/phosphocholine phosphatase 1)
- LOC102158609 (phosphoethanolamine/phosphocholine phosphatase)
